Organism: Homo sapiens
Source: Harmonizome dataset GeneSigDB Published Gene Signatures
Set type: PubMedID
Association: gene-PubMedID associations by PubMedID of publication reporting gene signature
Measurement: association by data aggregation

Genes (17):
CCNE1 ST7 CCNA2 APC FGFR1 RB1 RB1CC1 CDH1 FGFR2 BIRC5 AURKA CCND3 SMC1A TP53 BUB1 CCND1 RPS6KA1

Set: 19101988-TableS2
Study: PMID:19101988
Link: http://genesigdb.org/genesigdb/signaturedetail.jsp?signatureId=19101988-TableS2
